# regulation of smooth muscle cell proliferation (GO:0048660)

Organism: Mus musculus
Source: miEAA, GO Annotations indirect mature

microRNAs (37):
- mmu-miR-106b-5p
- mmu-miR-1187
- mmu-miR-124-3p
- mmu-miR-136-5p
- mmu-miR-155-5p
- mmu-miR-17-5p
- mmu-miR-185-5p
- mmu-miR-200a-3p
- mmu-miR-203-5p
- mmu-miR-20a-5p
- mmu-miR-210-3p
- mmu-miR-24-3p
- mmu-miR-3062-5p
- mmu-miR-324-3p
- mmu-miR-344d-3p
- mmu-miR-344e-3p
- mmu-miR-362-5p
- mmu-miR-410-3p
- mmu-miR-434-3p
- mmu-miR-466a-5p
- mmu-miR-466d-5p
- mmu-miR-466e-5p
- mmu-miR-466f-3p
- mmu-miR-466i-3p
- mmu-miR-466i-5p
- mmu-miR-466k
- mmu-miR-466l-5p
- mmu-miR-466p-5p
- mmu-miR-466q
- mmu-miR-467f
- mmu-miR-532-5p
- mmu-miR-669c-3p
- mmu-miR-680
- mmu-miR-690
- mmu-miR-703
- mmu-miR-879-3p
- mmu-miR-9-5p
